# SNIP1

Organism: Homo sapiens
Source: miEAA, NPInter mature

microRNAs (119):
- hsa-miR-103a-2-5p
- hsa-miR-105-3p
- hsa-miR-107
- hsa-miR-1183
- hsa-miR-1228-3p
- hsa-miR-1243
- hsa-miR-1260a
- hsa-miR-1260b
- hsa-miR-1276
- hsa-miR-1278
- hsa-miR-130a-3p
- hsa-miR-130b-3p
- hsa-miR-132-3p
- hsa-miR-1321
- hsa-miR-1323
- hsa-miR-142-3p
- hsa-miR-148a-3p
- hsa-miR-148b-3p
- hsa-miR-150-3p
- hsa-miR-152-3p
- hsa-miR-154-3p
- hsa-miR-16-1-3p
- hsa-miR-17-3p
- hsa-miR-19a-3p
- hsa-miR-19b-1-5p
- hsa-miR-21-3p
- hsa-miR-212-3p
- hsa-miR-29a-3p
- hsa-miR-29b-2-5p
- hsa-miR-29c-3p
- hsa-miR-301a-3p
- hsa-miR-301b-3p
- hsa-miR-302a-3p
- hsa-miR-302b-3p
- hsa-miR-302c-3p
- hsa-miR-302d-3p
- hsa-miR-302e
- hsa-miR-3133
- hsa-miR-3142
- hsa-miR-3143
- hsa-miR-3163
- hsa-miR-3166
- hsa-miR-329-3p
- hsa-miR-330-3p
- hsa-miR-335-3p
- hsa-miR-337-3p
- hsa-miR-33a-3p
- hsa-miR-362-3p
- hsa-miR-3666
- hsa-miR-371a-3p
- hsa-miR-372-3p
- hsa-miR-373-3p
- hsa-miR-374a-3p
- hsa-miR-374b-3p
- hsa-miR-377-3p
- hsa-miR-384
- hsa-miR-410-3p
- hsa-miR-4254
- hsa-miR-4263
- hsa-miR-4270
- hsa-miR-4277
- hsa-miR-4295
- hsa-miR-4311
- hsa-miR-454-3p
- hsa-miR-486-3p
- hsa-miR-487a-3p
- hsa-miR-493-3p
- hsa-miR-509-3-5p
- hsa-miR-509-3p
- hsa-miR-513c-5p
- hsa-miR-514b-3p
- hsa-miR-516b-3p
- hsa-miR-518a-3p
- hsa-miR-519a-3p
- hsa-miR-519b-3p
- hsa-miR-519c-3p
- hsa-miR-520a-3p
- hsa-miR-520b-3p
- hsa-miR-520c-3p
- hsa-miR-520d-3p
- hsa-miR-520e-3p
- hsa-miR-524-3p
- hsa-miR-527
- hsa-miR-539-5p
- hsa-miR-543
- hsa-miR-548a-3p
- hsa-miR-548a-5p
- hsa-miR-548b-3p
- hsa-miR-548c-3p
- hsa-miR-548d-3p
- hsa-miR-548e-3p
- hsa-miR-548f-3p
- hsa-miR-548g-3p
- hsa-miR-548h-5p
- hsa-miR-548i
- hsa-miR-548j-5p
- hsa-miR-548k
- hsa-miR-548l
- hsa-miR-548o-3p
- hsa-miR-548w
- hsa-miR-551b-3p
- hsa-miR-559
- hsa-miR-5590-3p
- hsa-miR-570-3p
- hsa-miR-573
- hsa-miR-577
- hsa-miR-579-3p
- hsa-miR-581
- hsa-miR-582-3p
- hsa-miR-603
- hsa-miR-607
- hsa-miR-616-3p
- hsa-miR-628-3p
- hsa-miR-629-3p
- hsa-miR-655-3p
- hsa-miR-6835-3p
- hsa-miR-758-3p
- hsa-miR-889-3p
- hsa-miR-9-3p
